# exon-exon junction complex

Organism: Homo sapiens
Source: Harmonizome dataset COMPARTMENTS Curated Protein Localization Evidence Scores
Set type: cellular component
Association: protein-cellular component associations by integrating evidence from manual literature curation
Measurement: association by literature curation

A multi-subunit complex deposited by the spliceosome upstream of messenger RNA exon-exon junctions. The exon-exon junction complex provides a binding platform for factors involved in mRNA export and nonsense-mediated mRNA decay. (Gene Ontology, GO_0035145)

Genes (8):
- UPF1 (UPF1 RNA helicase and ATPase)
- UPF2 (UPF2 regulator of nonsense mediated mRNA decay)
- MAGOH (mago homolog, exon junction complex subunit)
- CASC3 (CASC3 exon junction complex subunit)
- RBM8A (RNA binding motif protein 8A)
- UPF3B (UPF3B regulator of nonsense mediated mRNA decay)
- PYM1 (PYM1 exon junction complex associated factor)
- EIF4A3 (eukaryotic translation initiation factor 4A3)
